# Short distal phalanx of finger

Organism: Homo sapiens
Source: DisGeNET, all sources
Class: Finding

Score 0.1 to 0.3 (85):
JAG1, ARSL, BCR, CLCN7, COL2A1, COL10A1, COMP, CRKL, CTSK, DVL1, EDA, EVC, GPC4, FLNA, FLNB, MTOR, GGCX, GPC3, GLI1, HOXA13, HOXD13, RBPJ, IHH, KCNH1, KCNJ8,
LMNA, MGP, NFIX, NOTCH1, NOTCH2, ROR2, PCNT, MAPK1, PTHLH, DPF2, RPS6KA3, SMARCA4, SMARCB1, SMARCC2, SMARCE1, SOX4, SOX11, TBX3, TRPS1, GDF5, KDM5C, ARID1A, NOG, CRIPT, CHST3,
ABCC9, HUWE1, ZMPSTE24, CWC27, STAMBP, PIGN, COG4, POC1A, SETBP1, ZBTB20, CCDC22, SLC25A24, CHST11, IFT52, ACTL6B, DYNC2LI1, DLL4, IFT57, PIGV, IFT122, MCTP2, TBC1D24, ARID1B, ARHGAP31, WDR35,
DOCK6, WDR19, TRPV4, EDA2R, NXN, PIGS, IFT43, EVC2, ARID2, EOGT

UMLS: C1839829
